tRNA (cytidine(4)/adenine(4)-2'-O-ribose)-methyltransferase activity
Arabidopsis thaliana, Gene Ontology annotations

Catalysis of the reaction: cytidine(4) in tRNA + S-adenosyl-L-methionine = 2'-O-methylcytidine(4) in tRNA + S-adenosyl-L-homocysteine + H+. Acts on  cytidine(4) on tRNAPro and tRNAGly(GCC), and on adenosine(4) in tRNAHis.

Identifier: GO:0140386
Parent terms: is a tRNA (adenine) methyltransferase activity; is a tRNA (cytidine) methyltransferase activity
Aspect: molecular function
Evidence codes: IEA electronic annotation

Genes annotated directly (1):
- AT4G01880 (methyltransferase): enables, IEA
